SPRY3 (Homo sapiens): relations recorded in curated interaction databases

SPRY3 interacts with AQP1 (IntAct/BioGRID) [PMID 32296183]; BEX2 (IntAct/BioGRID) [PMID 32296183]; CATSPER1 (IntAct/BioGRID) [PMID 32296183]; CHRD (IntAct/BioGRID) [PMID 32296183]; CREB5 (IntAct/BioGRID) [PMID 32296183]; GNE (IntAct/BioGRID) [PMID 32296183]; GPSM3 (IntAct/BioGRID) [PMID 32296183]; HOXA1 (IntAct/BioGRID) [PMID 32296183]; HR (IntAct/BioGRID) [PMID 32296183]; KPRP (IntAct/BioGRID) [PMID 32296183]; KRT34 (IntAct/BioGRID) [PMID 32296183]; LCE1A (IntAct/BioGRID) [PMID 32296183]; LCE1B (IntAct/BioGRID) [PMID 32296183]; LCE1F (IntAct/BioGRID) [PMID 32296183]; LCE2B (IntAct/BioGRID) [PMID 32296183]; LCE3A (IntAct/BioGRID) [PMID 32296183]; LCE3D (IntAct/BioGRID) [PMID 32296183]; LCE3E (IntAct/BioGRID) [PMID 32296183]; MAPKBP1 (IntAct/BioGRID) [PMID 32296183]; MEOX2 (BioGRID) [PMID 32296183]; NEK6 (IntAct/BioGRID) [PMID 32296183]; R3HDM2 (IntAct/BioGRID) [PMID 32296183]; SLC39A7 (IntAct/BioGRID) [PMID 32296183]; SPAST (HPRD) [PMID 15269182]; TESK1 (BioGRID) [PMID 17974561].
SPRY3 interacts with VSNL1 (IntAct/BioGRID) [PMID 32296183]; ZDHHC17 (IntAct/BioGRID) [PMID 32296183]; ZNF587 (IntAct/BioGRID) [PMID 32296183]; ZNF655 (IntAct/BioGRID) [PMID 32296183].